Organism: Mus musculus
Source: Gene Ontology annotations
Aspect: molecular function
Evidence codes: IEA electronic annotation; ISO sequence orthology; ISS sequence or structural similarity

Genes annotated directly (2):
- Glra1 (glycine receptor, alpha 1 subunit): enables, ISS; IEA; ISO
- Slc6a6: enables, ISO

GO term: taurine binding
Binding to taurine.
Identifier: GO:0030977
Parent terms: is a alkanesulfonate binding
